# aorta development (GO:0035904)

Organism: Danio rerio
Source: FishEnrichr library GO Biological Process GeneRIF Predicted zscore
Set type: genes predicted for the term from their co-expression with genes already linked to it

Genes (92):
cxcl18b ltbp3 smad3a rgs2 hspg2 tie1 dll4 entpd1 igf2b ahr2 cyp26b1 bcl2a erg cybb gas6 tspan36 tfpi2 tgfb1a sox18 crispld2 socs3a mcamb havcr1 tmem88a sdc4
dpt mmp15a grna tlr5b egfra ccdc80 sparc jdp2b inpp5d lyn mmp14b mpeg1.1 rhoua fosab acvrl1 gadd45ab dusp6 sqstm1 gadd45ba tnfrsf1a kdr ponzr1 klf4 gata4 ldb2a
cebpa egr1 heg1 ednraa hlx1 kank3 ptges ptpn6 creb3l2 snx5 rac2 wt1a flt1 klf6a foxc1b spry4 il6st mafba notch1b eng robo4 tgfb3 flt4 gna12a kdrl
loxl3b tlr5a stat3 jag1b il4r.1 esama piezo1 crip2 adgra2 fosl2 klf2b pdgfrb egfl7 sox7 msna wt1b xbp1
